gga-miR-181a-5p
Gallus gallus, miRDB v6.0

Method: targets predicted by MirTarget, scored from 50 to 100; a score above 80 is most likely real

Predicted targets, score 80 to 90 (174):
ABHD18, ACOT7, ACSL4, ACTA2, AGPAT5, AKIRIN2, ANGPTL5, APBA1, ARNT2, ASAP1, ASB7, ATP4B, ATRN, BANP, BIVM, BMPR1A, BRD1, BRSK1, BTBD3, C1QTNF4, CA8, CACNA1C, CACNB4, CBLB, CBX3,
CCN3, CCNJ, CD164, CD99, CERKL, CERS4, CHIC1, CHST9, CLASP1, CLOCK, CPED1, CPLX1, CREB1, CSF1R, CTBP1, CTDSPL, DENND4C, DGKE, DGKQ, DIO2, DIP2A, DLG2, DPYD, EGLN3, ELAVL4,
EMC8, EPS8, ETNK1, FAM184A, FGD4, FGFR3, G3BP2, GABRA4, GDAP1, GLS2, GLTSCR1L, GPSM1, GRIK4, GRM5, HCN2, HIC2, IDH3A, ITPK1, KANK1, KCNH8, KCNMA1, KLF6, KLHL2, KLHL29, KMT2C,
KPNA1, KPNA4, LMBRD2, LOC427545, LOC428417, LOC428851, LONP2, LRBA, LRRCC1, MAIP1, MAMDC2, MAN2A1, MAP2K5, MBLAC2, MCC, MCF2, MCL1, MCUR1, MINAR1, MKL1, MLLT3, MMP17, MTMR6, MVB12B, MYO1E,
NMT2, NT5DC3, OSBPL3, PAIP1, PAPD5, PDP2, PDZRN3, PEX5L, PGM2L1, PHTF2, PI4KA, PKD1, PLEKHA8, PLEKHJ1, PM20D2, POU2F1, PPFIA1, PPM1B, PPP3R1, PRKCA, PRKCD, PRKX, PROSER1, PTBP3, PTCHD1,
PTPRR, RAB35, RALA, RASSF8, RBM15, REL, ROCK2, RP2, RRP15, RSBN1L, SAMHD1, SCG3, SFMBT1, SIN3B, SLAIN2, SLC10A7, SLC25A14, SLC30A7, SLC35A5, SLC35E1, SLC35F5, SLITRK4, SLK, SMARCD3, SORBS1,
SRPK2, STIM2, SYNGR3, TDRP, TEX30, TMEM131, TMEM132B, TMEM170B, TMLHE, TNFSF4, TRIM2, TSPAN13, ULK1, UPF1, UQCRFS1, USP15, WSB1, WWC2, XKR6, YEATS4, ZBTB34, ZC3H15, ZDHHC15, ZFYVE19

Predicted targets, score 90 to 100 (156):
ADAMTS18, ADRA1A, ALDH1A3, ALDH5A1, ANKRD9L, AP1S3, ARFGEF2, ARSJ, ASXL2, ATP1B1, BAG5, BCL10, BCLAF1, BEND3, BHLHE40, C2CD5, CAMSAP2, CARF, CAT, CBX7, CCNK, CDYL, CEP85L, CFAP90, CFL2,
CNKSR3, CPEB4, CPNE2, CPSF6, CREBRF, CREG2, CTTNBP2NL, CXCL14, DCBLD2, DCP2, DDX3X, DUSP5, E2F5, E2F7, EGR1, EPC2, ESM1, ETV6, FHDC1, FIGN, FNIP2, FOXI3, FOXK1, GABRA1, GABRR2,
GAS2, GPC5, GPD1L, GSKIP, HCFC2, HECA, HEPHL1, HEY2, HIPK3, HOXA1, HSPA5, INO80D, IPPK, KLF15, KLHL42, KRAS, LANCL1, LARP4, LCLAT1, LGALSL, LIG4, LIMO1, LYPD1, MAPK11, MARK1,
MB21D2, MIER3, MIGA2, MKRN2, MMD, MON2, MTF2, MTG2, MYBL1, NAA50, NAALADL2, NCOA2, NEXMIF, NFATC2, NOVA1, NR6A1, NWD2, OGN, OTUD4, PABIR2, PANK3, PBX3, PI4K2B, PIK3R3, PITPNB,
PITPNC1, PLCL2, PLN, PNISR, PNLDC1, PPIP5K2, PROM1, PROX1, PRTG, RAB11FIP2, RAB8B, RAD21, RALGAPB, RALGPS1, RASA2, RBM33, RLF, RNF169, RNF34, RPS6KA3, SACK1B, SALL4, SEC24C, SERTAD2, SESN3,
SIK3, SIM1, SLC25A29, SLC25A36, SLC35D1, SLC35F3, SLITRK1, SMAP1, SPPL2A, SRRL, SSX2IP, STRAP, SUN1, TANGO2, TBC1D14, TCF7L2, TGFBR1, TGFBRAP1, TIMP4, TM9SF4, TMEM67, TMPO, TNPO1, TRAK1, TRIAP1,
TXNDC12, TXNDC5, UHMK1, UNC5D, VSX1, ZNF800

Transcript models since retired from RefSeq, score 80 or more (266):
XM_015287771, XM_015298209, XM_015298045, XM_015286633, XM_015286601, XM_015288180, XM_015290145, XM_015274672, XM_015290007, XM_015288555, XM_004947259, XM_015288175, XM_015277890, XM_015290018, XM_015286602, XM_015286547, XM_015290950, XM_015290433, XM_015290814, XM_015281222, XM_015277887, XM_015288153, XM_015288518, XM_015288496, XM_015275311,
XM_015288510, XM_015288497, XM_015278479, XM_015281836, XM_015290427, XM_015288481, XM_015288169, XM_015277961, XM_015285053, XM_015286578, XM_015288156, XM_015288471, XM_015284398, XM_015284251, XM_015285434, XM_015288494, XM_015289938, XM_015288504, XM_015281230, XM_015288177, XM_015288554, XM_015290952, XM_015291675, XM_015281038, XM_015275967,
XM_015281223, XM_015288488, XM_015283527, XM_015281451, XM_015290017, XM_422773, XM_015288485, XM_015299375, XM_015292523, XM_015279802, XM_015298046, XM_015300112, XM_015279854, XM_015283878, XM_004939667, XM_015288150, XM_015286603, XM_015283899, XM_015288489, XM_015291362, XM_015299882, XM_015291625, XM_015288520, XM_015288499, XM_004942018,
XM_015284478, XM_015288475, XM_015286609, XM_015285054, XM_015288509, XM_004940462, XM_004936550, XM_015284482, XM_015283874, XM_015298048, XM_015290143, XM_015288548, XM_015291664, XM_015277959, XM_015288472, XM_015298047, XM_004935234, XM_015292100, XM_015294532, XM_015277955, XM_015292497, XM_015294246, XM_015288157, XM_015281452, XM_015275735,
XM_015294320, XM_015288147, XM_015281036, XM_015288470, XM_015289372, XM_015278478, XM_015285679, XM_015283621, XM_015281838, XM_015288508, XM_015279796, XM_015284475, XM_015283846, XM_015281229, XM_015291624, XM_015288495, XM_015286178, XM_015281732, XM_015290140, XM_015276904, XM_015281041, XM_015276562, XM_015277962, XM_015281833, XM_004942982,
XM_015278480, XM_015288190, XM_015281729, XM_015281730, XM_015288556, XM_004942633, XM_015284547, XM_015283900, XM_015288491, XM_015292041, XM_015281731, XM_015291638, XM_015281832, XM_015278958, XM_015289467, XM_015290009, XM_015284485, XM_015288492, XM_015285681, XM_015285055, XM_015293637, XM_015287339, XM_015299376, XM_015290144, XM_015288514,
XM_015280196, XM_015288476, XM_015290136, XM_015290008, XM_004936503, XM_015286584, XM_417853, XM_421946, XM_004939026, XM_015290012, XM_015281831, XM_015298229, XM_015281224, XM_015285680, XM_015288511, XM_015286176, XM_015283526, XM_015284477, XM_004939024, XM_015294322, XM_015286879, XM_015277581, XM_015282897, XM_015281037, XM_015276902,
XM_015279789, XM_015288487, XM_015291720, XM_015291650, XM_425161, XM_015288490, XM_015283877, XM_015290147, XM_015290139, XM_015283288, XM_015294536, XM_015289373, XM_015281226, XM_015294324, XM_015290016, XM_015290013, XM_015288482, XM_015287468, XM_015288473, XM_015278482, XM_015293361, XM_015288486, XM_015284480, XM_015281228, XM_015285099,
XM_015279801, XM_015284479, XM_015277891, XM_015274645, XM_015286558, XM_015291647, XM_015290015, XM_015278483, XM_015288478, XM_015290428, XM_015282737, XM_015286604, XM_015290021, XM_015290022, XM_015287456, XM_015288148, XM_015281227, XM_015278284, XM_015276905, XM_015294245, XM_004941975, XM_015278612, XM_015289359, XM_015284534, XM_015281453,
XM_015288480, XM_015286605, XM_015288164, XM_015294033, XM_004948647, XM_423809, XM_015275736, XM_015284481, XM_015298231, XM_015278610, XM_416948, XM_015284429, XM_015288477, XM_015288515, XM_015286606, XM_015288500, XM_015276006, XM_015278282, XM_420237, XM_004938794, XM_015276923, XM_015284730, XM_015278614, XM_015279794, XM_015292524,
XM_015288484, XM_015290948, XM_015288854, XM_015286657, XM_015291670, XM_015288493, XM_004941066, XM_015290014, XM_015288151, XM_015288498, XM_015290011, XM_015286177, XM_015278481, XM_015286581, XM_015283879, XM_015280325
